# Lung Reperfusion Injury

Organism: Mus musculus
Source: Rat Genome Database disease ontology annotations
Evidence codes: IEP expression pattern; IMP mutant phenotype; ISO sequence orthology

Adverse functional, metabolic, or structural changes in ischemic tissues resulting from the restoration of blood flow to the lung, including swelling; hemorrhage; necrosis; and damage from free radicals.

Genes annotated directly (27):
- Bax (BCL2-associated X protein): ameliorates, IEP PMID:34238924 | treatment, ISO PMID:23953793
- Bcl2 (B cell leukemia/lymphoma 2): treatment, ISO PMID:23953793
- Casp3 (caspase 3): treatment, ISO PMID:23953793
- Col1a1 (collagen, type I, alpha 1): IEP PMID:34238924
- Col3a1 (collagen, type III, alpha 1): IEP PMID:34238924
- Crebbp (CREB binding protein): ameliorates, IMP PMID:34238924
- Egr1 (early growth response 1): ISO PMID:23232597 | treatment, ISO PMID:22878149
- Elane (elastase, neutrophil expressed): treatment, ISO PMID:17888675
- F2rl1 (F2R like trypsin receptor 1): treatment, ISO PMID:31659953
- Hmgb1 (high mobility group box 1): ISO PMID:22115333
- Hmox1 (heme oxygenase 1): ISO PMID:21227458
- Icam1 (intercellular adhesion molecule 1): treatment, ISO PMID:22503847
- Il1b (interleukin 1 beta): ISO PMID:23122581; ISO PMID:23142117 | ameliorates, IEP PMID:34238924
- Il4 (interleukin 4): treatment, ISO PMID:24365768
- Il6 (interleukin 6): ameliorates, IEP PMID:34238924
- Kras (Kras proto-oncogene, GTPase): ameliorates, IEP PMID:34238924
- Mmp9 (matrix metallopeptidase 9): ISO PMID:18694576
- Myc (Myc proto-oncogene, bHLH transcription factor): treatment, ISO PMID:22503847
- Nos3 (nitric oxide synthase 3, endothelial cell): IEP PMID:25382268; ISO PMID:20815765
- Nqo1 (NAD(P)H dehydrogenase, quinone 1): treatment, ISO PMID:21781312
- Pecam1 (platelet/endothelial cell adhesion molecule 1): ISO PMID:16449942; ISO PMID:21781312
- Proc (protein C): treatment, ISO PMID:19782612
- Serpine1 (serine (or cysteine) peptidase inhibitor, clade E, member 1): treatment, ISO PMID:11606484
- Tlr4 (toll-like receptor 4): treatment, ISO PMID:22115333
- Tnf (tumor necrosis factor): ISO PMID:17294835 | ameliorates, IEP PMID:34238924
- Trpa1 (transient receptor potential cation channel, subfamily A, member 1): treatment, ISO PMID:31267824; ISO PMID:31659953
- Zfp36 (zinc finger protein 36): exacerbates, IMP PMID:34238924

Further genes annotated to more specific terms (2):
- Glcci1 (glucocorticoid induced transcript 1)
- Epas1 (endothelial PAS domain protein 1)

Identifier: DOID:9006827
Synonyms: Lung Ischemia-Reperfusion Injury
Parent terms: is a Lung Injury; is a Reperfusion Injury
Child terms with annotated genes: Chronic Lung Allograft Dysfunction (2)
